Organism: Homo sapiens
Source: GTRD 20.06 (part 1 of 5)
Method: at least one ChIP-seq meta-cluster of the factor in the promoter, -1000 to +100 bp from the transcription start site

Bound genes (14431):
PTPRZ1, AC016773.1, GNPTG, GPR37, ENSG00000224358, BCR, STX4, RNU7-126P, AMDHD1, CSNK1D, ACTMAP, DNAJA2-DT, SPHK2, Z95114.4, PRSS55, ZNF700, CAP2, ENSG00000223475, TESK2, ADGRA2, PAFAH1B2, INPP1, NCF4-AS1, IMPDH2, WDR7-OT1,
FYTTD1, DARS1, BCL10, AL138762.1, DRC9, MNT, ENSG00000244720, MAPK11, TPM2, MEGF8, MXD1, PCDH1, STX10, PLA2G5, ENSG00000250966, RNA5SP44, MRPS35, FBXO43, LINC01270, AP1AR, MRPL39, ENSG00000280240, MIR7-3HG, LOC124900425, LRAT,
ZNF394, ABHD10, BCDIN3D, AC137590.2, GANAB, H1-6, DLST, TRIR, HAUS7, AC026495.1, SRM, KLHDC1, L3MBTL1, ENSG00000254067, AF111167.1, TRAF6, ESYT3, PTPRG, RNF157, ENSG00000228134, TMOD1, BPNT1, MAP2K1, DNM2, MSRB1,
SAXO2, ATIC, ENSG00000229672, USP25, AL109945.1, IFT70A, LINC01600, ENPP1, FOSL2-AS1, ATP5IF1, AL008628.1, KARS1, LUCAT1, CAPRIN2, ARHGAP10, TNRC6B, DRC4, PXMP4, ENSG00000282278, ENSG00000274378, DPY19L2P2, TAF3, MRPS7, ZNF217, RPLP0,
SRP54, SPACA6, DNMT3A, ENSG00000272693, PRELID1P1, PAX8, EI24, HOXA2, ATP5MF, ENSG00000215117, MLH3, RPL10A, SELPLG, SHROOM1, STK16, ENSG00000120709, SGO1, DSP, YME1L1, SPTLC1, NUCB1, RNU5B-1, NDUFS1, TMEM64, RABGEF1,
POFUT2, LINC00851, BCL2L2-PABPN1, COX8CP1, MRPL40, PHF21A, ZNF613, PPP5D1P, PDZD9, CD63-AS1, METTL13, EIF1B, ENSG00000254027, ZFP2, TSPEAR, MBIP, ENSG00000270929, HFE, DAAM1, ENSG00000277971, ENSG00000239941, AC010422.2, NFKB1, SLC12A6, RABGAP1L-DT,
ZNF524, DNAJC9-AS1, CIAO2A, GEMIN5, H2AC25, SPEF2, STAG3L4, SPA17, EMC10, FUBP3, NNAT, LINC02532, NSG2, PDCD5, CTSC, ENSG00000279429, CCDC167, UBXN10-AS1, B4GALNT1, HOOK3, YIPF6, TMEM52B, TRIB1, TRIT1, ARHGAP22,
AL139099.4, AC134043.2, AP001046.1, ADAR, ENSG00000261348, SEMA4C, AADACL3, ZNF619, MORC1, LOC102546299, RNU6-1232P, MAX, ALDOA, ZNF81, ENSG00000259228, ZNF862, SOX9-AS1, SNORD104, MYO15A, RPL31P2, COXFA4L3, CCT6A, JSRP1, SNORD59A, PODNL1,
SPC24, CEBPG, PPP2R5E, SPO11, ENSG00000269243, TMX2-CTNND1, GIN1, FMC1-LUC7L2, DNAL1, ENSG00000279407, SPMAP2L, PELI1, SLC1A7, RNVU1-14, ENSG00000268400, TRUB2, FMO4, AC012442.1, DDX19A-DT, PPT2-EGFL8, KMT2A, ZSWIM9, VSIG10, SMTN, FAM124A,
STAU2, ENSG00000223495, EIF2D, ADCY5, PPP1R26-AS1, MIR4795, WNT8A, SPRYD7, SAAL1, WDR48, LINC02731, SLC9A8, NDUFAF7, ENSG00000237931, SIN3B, SLC25A40, LINC01366, RPL24, ENSG00000236508, PNPLA7, AGBL5-AS1, MRPL9, GSTCD, CASP8AP2, BAD,
NME7, SCAP, CCNG2, ATAD1, BACC1, RIOX1, ENSG00000280004, AL035420.3, VPS41, DENND3-AS1, FRMD5, AP001267.2, CMC1, NDUFB10, ENSG00000279605, IL5, DEFB115, NUTM1, PRKCH, ANKRD40, AC010319.3, ZNF773, SORCS1, ENSG00000243024, ARL6IP1,
ZNF181, ENSG00000235415, MRPL36, ZNF502, ENSG00000233588, LINC02747, OR7E106P, CEP44, SLC25A53, SNORA80A, SGO2, TRMT44, FBXO34, HCG15, KAZALD1-DT, PARVG, ENSG00000229204, ABCC5-AS1, CCNO-DT, ENPP3, ENSG00000277227, DZIP3, MAPKAP1, LSM14B, LOC124900193,
ACVRL1, DDX46, ENSG00000227398, MAST1, TMEM272, MKNK1, BCCIP, AL132857.1, AC026803.2, FRMD6, ENSG00000271253, RN7SKP250, DOHH, CEMIP, PRR15, CSTF2T, MED24, MAP4, HMGN1, UCP3, PEX13, ENSG00000228709, GPRASP1, ZC3H8, CHMP2B,
TJP3, NAA50, LCN12, MIR5093, CAND1, SCAMP4, AC121761.2, ENSG00000246100, FAM20C, WFS1, ENSG00000271150, SRSF1, ENSG00000273025, ENSG00000224680, ENSG00000266202, GARNL3, TTC33, ENSG00000272994, DDX54, ENSG00000235369, ENSG00000280340, ARFGAP1, CWF19L2, LCOR, RPL23AP82,
SPATA22, UBXN6, VPS4B, TOGARAM1, MRPS18C, EP300, ENSG00000228274, ENSG00000262481, MPC2, KMT5A, ST3GAL1, ENSG00000259346, ANO7, SCYL1, AC126178.1, EXOSC1, LINC01484, ITGA5, DNLZ, MKRN1, NGDN, DEF6, KRABD1, OTULIN-DT, PXT1,
CD81, NFU1, LOC105379100, LINC01409, ENSG00000263627, SLC48A1, DMAC2L, PTER, WDPCP, RRAGC, BAG5, MOCS3, PALD1, OSCAR, AC002368.1, CETN3-AS1, TXNDC5, SLC38A2-AS1, RNU6-1276P, AC008569.2, DDX55, TTLL9, PRKAR1A, DHX16, TLCD3A,
AC009163.7, AC245100.1, SPTBN4, CYGB, LINC00543, GMFG, PTGES2-DT, NEK8, RFC2, HIGD2A, ISLR2, PIK3CB, LSM4, ARRDC2, RNA5S12, ENSG00000227036, PLXNA4-AS2, SPOUT1, AL357033.1, CEP164P1, HIKESHI, NKPD1, ENSG00000277830, FOXRED1, DHX8,
MORN5, TRAPPC12, AC019254.1, SUMO4, EVPL, NR2F1, ALKBH1, RANGRF, PDZK1, POLE, CIRBP, ENSG00000250256, PER1, KRAS, LOC101926907, ACOX3, VCF1, SOCS5, SCPEP1, ARHGAP44, AC064807.3, AKAP19, CNOT4, GABARAPL3, RBBP5,
LINC02288, ENSG00000282827, PPP6R1, METTL6, MIR155HG, TET2, COL4A6, CSF3R, MESD, MAPRE2, FANCL, HAUS8, CDNF, TMEM14A, CEP192, DIABLO, FASTK, ENSG00000259347, KRTAP23-1, ENSG00000249673, AL033384.1, LRRC59, RPS2P46, ASAH2B, MAST2,
ENSG00000231113, TRMT10A, TAF2, ZNF575, RFX7, CCDC148, SMCR8, LINC01140, AC133634.1, FLT3LG, GHRHR, RPS27L, XNDC1N, AF127936.1, ENSG00000255909, MIR3678, CTH, INSIG1, ENSG00000229161, CBX8, C8orf48, IL12RB2, SPG21, LINC01278, AC010504.1,
AMOTL2, ENSG00000272438, IFT88, ENSG00000256500, ATP5F1E, MTMR14, POLE3, ILDR2, CCM2L, UXT-AS1, MFAP1, PGPEP1L, ENSG00000258785, MAGI2, HPCAL1, MTPN, EMG1-1, ENSG00000259319, MRPL51, IMMT, CA11, RPUSD3, IGHMBP2, CCDC83, MORF4L2,
EIF4H, REXO2, THEM4, TBC1D3P1-DHX40P1, RIOX2, EIF3K, AC016396.2, LOC105376805, GLIPR1L2, YAP1, AL356488.2, SRD5A3, SYT16, CLPTM1, AL606970.2, LOC124904890, TRMT1L, GNPAT, DLAT, ZNF430, SCARNA2, OPRD1, YWHAQ, YTHDC2, DLX6,
RBPJ, ENSG00000225797, NPL, SRSF9, GORASP2, LINC00269, ENSG00000248538, PTPN4, ZFYVE19, PLOD1, CCNP, FNBP4, PHTF1, AL161785.3, PTPRQ, GCNT3, TP53RK, PCNA, MALT1, TAF12, PCNX4, AL590787.1, PSMA1, ERI1, Z97652.1,
APOBEC3D, POLR1F, GRK2, AC005726.2, OGFOD3, LINC01907, ENSG00000267517, RIC8A, AC022034.3, WAPL, RNF20, ZBTB44, RAB28, ATP10D, CDKN2A, MIR3202-2, ENSG00000257135, NDUFB7, GDF9, SLC20A2, FMR1NB, POP1, ZNF668, ENSG00000236244, COX7A2,
BRSK2, VCF2, UBA6, ENSG00000257668, TACC1, NOX5, MTLN, PITPNA-AS1, AL138831.2, MAT2B, NIBAN2, ENSG00000249846, ENSG00000259280, RPS4X, ARL2, URGCP, ARRDC3, ECHDC1, CLPB, AC012368.1, RNU2-2, KLHL3, SPTLC2, ZNF691, ENSG00000254104,
PAH, RREB1, SEPTIN4, AL391421.1, PYCR2, CISD1, ZNF574, MED16, TPRG1L, KRT18P67, CAPZA1, BRMS1L, SYNE4, RPL36A, DNAI1, ARHGEF17, NFKB2, ARHGEF12, MIR3909, BORCS8, LIFR, ST8SIA6-AS1, AL137027.1, LINC00261, ZNF428,
NLE1, ENSG00000235354, LINC03015, ZNF143, MIR187, TMEM65, ENSG00000198106, MTRF1L, TRAV21, STXBP5, EXOG, AL023584.1, ENSG00000253688, PAPSS2, AIDA, PTPRG-AS1, LBHD1, SLC38A12, PLEKHA8, COG6, THAP1, KCNJ10, MCM8-AS1, BAG1, FTH1,
FDFT1, CDC16, PHYKPL, RFC4, C9orf72, GIHCG, PODXL2, FOSL1, EME2, BMPR1A, DNAJC11, CIDECP1, MAP2K5, RIPOR3-AS1, OXTR, AP000879.2, C5orf47, ERCC3, ENSG00000251450, ZNF554, PROM2, BOD1L1, TRPC1, AC100778.2, MIPEP,
ENSG00000268858, ZNF202, MEX3D, NLRP3, CCDC69, IGLV6-57, AP003472.2, CDK8, AL360012.1, DNAI7, TNIP1, PPT1, DIRC3, SUN2, PKIG, NOL6, CDC50A, POLR2J4, ARMCX5, LINC01784, MRPL12, EXOSC9, TENT5C-DT, RESF1, MKLN1-AS,
RNF113A, NR1H2, ZSCAN5A-AS1, HMG20B, PDE4D-AS1, MDM4, UBTF, RPS14, ENSG00000215464, ABI1, AC012615.1, GKAP1, EDDM13, MIR4453HG, TP53BP1, CCSER1, NAT10, CPVL, WDR43, LOC100288097, CWC22, ENSG00000261299, KXD1, ENSG00000268157, HOTAIR,
ENSG00000232185, MIR4312, AL157392.3, ENSG00000250264, C3orf18, ENSG00000248050, ENSG00000279581, CFAP20DC, SLU7, PLD3, ZKSCAN5, ZNF583, VWA8-AS1, ENSG00000267852, RNY4P30, PRPF18, WNT16, ARPC1A, NOC2L, LINC02446, ENSG00000213430, SLC12A5, AC027277.2, TOLLIP-DT, LOC105371062,
ENSG00000267764, ALG1L3P, PAXBP1, HEXIM2-AS2, ENSG00000182912, TARS2, ZNF540, ABCB10, ENSG00000215483, EPHA7, PIGQ, CRK, RHOB, DIPK1A, NDUFB4P1, RLF, TBC1D10A, SEMA3C, DPY19L2, AL391069.3, ENSG00000234515, ZNF408, CENPP, CHFR, C11orf24,
MBNL1, RN7SL448P, ANAPC11, GOLGA3, PHF14, EMC6, ENOPH1, SYT17, ORC4, SAXO4, AL136301.1, MARF1, DGCR8, MT-TC, GON4L, ZNF606, ENSG00000273570, MIR548AL, TTLL13, SSU72, EPM2A, ENSG00000283321, SLC25A37, DISC1, ENSG00000280326,
MST1, TOP3B, CRELD1, TSACC, FAHD1, SHKBP1, STAG1-DT, ENSG00000272921, ANKRD53, RERG, VWA3B, TRIM46, WDR31, CATSPER2P2, TSC22D1, NRDE2, LINC02688, ENSG00000064489, TRMT10C, EZR, TACO1, AC073957.1, HSPA6, ENSG00000257718, NUMA1-AS1,
CPQ, MARCHF5, LIX1L-AS1, PMS1, ENSG00000199640, HIRA, LINC02961, SMC2, ENSG00000260007, ENSG00000238278, ZDHHC1, KRT77, NRSN2, SP7, ENSG00000269172, NCAPD2, DACT1, CFAP418, ENSG00000111850, GAL3ST1, MX1, SMG7, ENSG00000260081, LPCAT3, RPL31P56,
UGGT1, PPP1R36, USP9X, ENSG00000248909, DPP6, MARCOL, HRAS, KPNA2, AC095057.2, ZNF813, IL18BP, NSD1, ZNF432, ENSG00000225205, MED8, TLL1, AC114730.1, ENSG00000267340, WDR18, SNX12, SRSF7, SMAD2, ZDHHC4, VASP, KLHL12,
MAST4, PKIB, RNU4-13P, GTF3C1, METTL8, TRIM24, QNG1, RNFT2, BTNL8, CTSO, HTATIP2, ENSG00000236018, DDIT4-AS1, HIST1H3B, LINC01513, LINC02345, AL355490.2, MTUS2, AC091045.1, ENSG00000280198, ITPKB, CDC42, SSPN-AS1, PPIEL, ENSG00000258957,
LINC01569, SMAD3, INO80C, RPL30, DHX34, CENPU, ZSCAN16, MPV17L2, AL162171.1, NAA80, RAB11B, KRT18P27, TPCN1, AC245014.3, TTC8, ZSCAN31, RPAP3, MX2, ENSG00000233028, CATSPERE, FASN, ADRA1D, POMP, CLLU1-AS1, BCL7A,
YTHDF2, JPT1, NARS2, RNF181, RBM28, AGFG1, LCA5, RHOQ, ENSG00000258886, PHTF2, ENSG00000235930, TBX18, DEDD, AC048341.2, PTP4A2, AC003991.1, HMGXB3, ENSG00000273299, SIPA1L1, LINC01431, ENSG00000273340, CITED2, CRABP1, GPM6A, CNOT6L,
OPA1, SUSD1, RPL12P25, ENSG00000236107, DNAJC5B, ENSG00000224806, LOC105370921, KLHL6, SAYSD1, MRPS15, ENSG00000226510, ENSG00000276958, NR4A3, MRPL17, SLK, ENSG00000269476, SCARB1, UBN1, GXYLT1P5, PPP6R3, SIK3, HSPE1, CDCA2, ENSG00000261459, AC113189.3,
DGAT2-DT, ZNF34, CCND1, CRYAB, ZNF766, IZUMO4, HSDL2, CHD2, OLA1P2, UAP1, SLC31A1, TADA1, ATRN, ENSG00000258665, ENTPD1-AS1, APBA2, SYNCRIP, PCCB, HSD11B1-AS1, SRRM1, SLC37A2, AL662844.3, NDUFAF2, PPP1R13L, ENSG00000274322,
FOXN2, LOC388282, FKBPL, ENSG00000260668, PPP3R1, RPL34-DT, ENSG00000228292, AC004691.1, INTS9, RNF123, AVPI1, LRRC32, FBXO42, UBE2L5, ZNF484, AL133467.2, USP3-AS1, REPS1, RUVBL1, CLXN, DDIAS, ENSG00000230053, FZD9, MAGEA11, GSTP1,
MARS1, FAAH2, KCNK13, CAV2-DT, PRRC2A, EI24P1, OAS1, CRACD, ARRDC1-AS1, C1orf167, GRHL3, MARCHF10, B3GAT3, SENP3, DCUN1D4, C4orf46, LINC02130, ZNF354B, ENSG00000253720, PSG8, TRO, ZMAT5, SIPA1L2, SLC25A46, ENSG00000265794,
UQCR10, FBXW11, GTF3A, ZCCHC2, SNX30, ETNK1, AC025048.1, KSR2, SUV39H2, ENSG00000267188, COX7A2L, STRN4, SYMPK, C6orf62, ENSG00000270427, GPX4, ACVR1B, CACNA1A, NSD3, RMC1, PPP1R9B, MYG1, CIPC, CTAGE3P, GART,
SERBP1, LINC01639, SLC29A2, CDK5R1, RPL3, TIAL1, SEL1L, DENND2C, LOC124904039, ENSG00000124224, ENSG00000267063, MUL1, TP53BP2, ENSG00000255700, ATP2B4, AC124069.1, PPARGC1A, CYTH3, ENSG00000231294, TRIP4, STAT5B, ZNF843, RPS15P6, RALB, ENSG00000255050,
PRPF38A, KLC2, MCF2L2, ENSG00000278922, CES1, SRPRB, ENSG00000279138, RAB7A, PAPOLB, MTNAP1, SPICE1, ENSG00000185168, ZNF561-AS1, LINC02199, TOE1, AC015712.7, ANKRD11, GSPT1, RPL4, FMNL3, PDIA5, ADGRG6, AC092117.1, SEMA4G, ENSG00000260148,
GGT7, FTO, TMEM213, MARCHF8, PCBP2, SYPL1, MDFIC, INO80, CCDC183-AS1, ENSG00000279775, KDF1, ENSG00000229862, CRNKL1, RNU6-1, ENSG00000236090, SNTB1, CLHC1, ENDOV, HARBI1, GALNT6, PRMT2, AC024651.2, LINC01990, DYNC1LI2-DT, HNF1A,
ENSG00000233683, BRPF1, SATB2, ARL16, IQGAP1, ZNF667, CASP9, NECAB3, SERPINE2, BCAP29, FRA10AC1, PDIA3, PPP2R3C, ST8SIA6, ENSG00000246451, NLGN1, LINC03013, TBC1D32, H2BC16P, ENSG00000250080, ADPGK, GPATCH8, ENSG00000249898, MIR3165, ENSG00000267348,
PARP16, YAE1, ARV1, LINC01902, ENSG00000251301, STON2, ZNF689, ENSG00000246095, TAF8, LOC107986951, REL-DT, SETD1A, DGCR6L, RPL4P1, LMO2, RN7SL520P, HSD52, MAL2, NDUFC2-KCTD14, LINC00540, IL1RAP, TUBG2, AC091271.1, HNF1A-AS1, GLCCI1,
ENSG00000249149, CABLES2, TPRKB, ENSG00000229435, LINC01686, RHCE, MTDH, ENSG00000267477, SLC22A11, ITGB3BP, CDCA7L, ENSG00000223797, RPS2P10, KIFBP, NEURL4, ZKSCAN1, COPA, LNCATV, CEP57, ENSG00000282907, POP7, G2E3, ENPP2, TUT4, BLOC1S6,
BX284668.6, LEKR1, ESAM, OR52J1P, CCT3, CLK1, AC012358.3, ENSG00000258457, RPL23AP79, DHX33, KMT5B, PPID, RFC1, CABP1-DT, GAS5, ENSG00000259378, TBC1D13, RAD51B, COPS7A, RGS9, STKLD1, RAE1, ENSG00000242337, UBR7, ODC1,
KLF2-DT, AL356441.1, RNMT, IL31, GFER, ABCA9, CST13P, GNPNAT1, ZNF827, PPWD1, PTH1R, MCM8, ENSG00000257839, PRRG1, HNRNPD, LLGL1, LINC03008, CNIH4, AC007029.1, NPTN, PIK3C2B, ALDH7A1, ENY2, AGPAT3, AHSA1,
ENSG00000254483, SMC1A, KNL1, ENSG00000274832, ENSG00000237663, UTP3, CSRNP1, SEZ6L, RPP38, CLU, CSNK1E, KPTN, UBAP2L, STAT1, API5, ENSG00000247199, MACROD1, FGF12-AS2, ENSG00000260657, ACTL6A, IL11RA, ENSG00000176882, ENSG00000235554, PDS5A, ENSG00000219027,
AC068418.2, MFAP4, KCNG1, NUP88, RN7SL357P, INPP5B, LOC101928295, LINC01895, AP004609.3, CABIN1, PEX39, MDS2, ALG11, ATP6V1A, DSCAM, GNAS, TMEM43, LINC00240, HLA-F-AS1, TIMM10, RELL2, ENSG00000215790, AC093904.1, RTN4, USP7,
AC068205.2, MIR4664, FBXW9, ENSG00000224758, DGKA, SMPD3, ELOVL2, RN7SL45P, SUPT5H, LRRK1, EPCAM, C7orf78, SRRM3, TOR2A, RAD51C, LRRC14, SECISBP2, ENSG00000230104, ENSG00000259467, TSFM, SYCE2, CYCS, LOC124902280, AL031985.3, AC090425.3,
AL121672.1, FAM149A, C8orf76, ATXN7L1, PPIAP30, ENSG00000272617, SVBP, ZMYM4, RNU6-468P, RBM48, SLC68A1, NEDD1, TRMT11, DAP, RIPK4, ENSG00000256902, MT-TP, STK40, RGR, CALM2, SNHG10, ITGB1, GTF3C2-AS1, NABP1, NRDC,
CCT4, NUDCD3, CLK4, ENSG00000272525, AL596094.1, ASNSD1, MIR3944, LINC02249, TMEM63B, CLTB, SMIM15, ENSG00000270759, GSTA6P, ENSG00000232229, ITGA2, CIITA, PRDM7, RAC1, SETD9, ENSG00000254428, SAP30-DT, NUP153, HSPA1L, SFXN4, RPL7AP12,
FBXO34-AS1, UBE2F, DNAAF11, MIR1249, ASPHD2, POLR3A, USP54, MIR4259, ECH1, JAK2, DHODH, ADAMTSL4, PELP1, ENSG00000279205, COL12A1, RGN, MIR3925, ALOXE3, PPP4R1, MIR3156-2, VPS37A, PLAT, GCNA, XXYLT1-AS1, HIPK1-AS1,
COA3, RMND5A, LINC02090, SYT5, BMS1, PCDHA3, LOC102723971, NIN, PCNP, SMKR1, SVIL, RHOJ, ENSG00000259404, PCTP, GFM2, KCTD3, ENSG00000240429, RARS1, EN1, ENSG00000267827, ZXDC, KIR3DL1, TOX2, VMA21, CMBL,
CYP51A1, SRGAP3, LDHB, COMMD6, ANO3, ENSG00000252839, RBFOX3, AL365295.1, H2AC4, JUP, NDUFAF5, PPARD, SMIM29, HEMK2, ENSG00000259522, RALY, SPAAR, MT-ND2, FAUP4, LINC01342, SAMMSON, H4C16, FAM157A, RIOK2, MIR4530,
BICD1, PPP1CA, TOP3A, NME1, TMEM109-DT, PCYT1A, HSPBAP1, EN2, ANKRD34C-AS1, RPS6, ENSG00000251604, AC010198.1, IL6ST, ERCC4, KPNA3, NMNAT1, ENSG00000237854, RPL13P2, RND2, AL352984.1, ATP11B, GULP1, AC063979.2, LIMA1, ENSG00000267594,
ENSG00000241984, CTNND1, CSTF2, AL390294.1, SNORD58B, MED31, AMDHD2, TEAD4, ZG16B, RMND1, CPLANE1, ENO2, GNG2, COA4, CWC27, STAT6, ENSG00000283142, ABCA7, ABI3BP, ENSG00000249901, BTRC, MGMT, ENSG00000279859, SNX4, SKA1,
MPHOSPH8, RPL12, ULK4, ZCCHC18, PGF, LASP1, FARSB, ENSG00000281126, ACP2, TBC1D31, ENSG00000227775, ENSG00000251445, NUP50, CBLL1-AS1, MYH7B, MICA, LINC01115, ENSG00000197182, HAUS4, PKHD1L1, RPL36AL, ENSG00000215368, SMIM14, PYM1, MRPL24,
ENSG00000187695, CYP24A1, AC104463.1, RRP9, ZNF267, NLGN2, HS6ST3, ZNRD2, ENSG00000231569, PPFIA1, BCAP31, GALNT9, MYO10, AL117335.1, MIR5591, POLRMT, MMUT, ENSG00000280554, ZCWPW1, VASN, ENSG00000259088, ENSG00000248275, SFI1, TEN1-CDK3, ENSG00000229083,
ENSG00000280417, CBFA2T2, AC022509.3, SLC25A16, TLCD4, DHFR, SMIM15P2, LINC00652, ENSG00000240875, GARRE1, CIBAR1-DT, SGPP1, FAM117B, SSB, OSGEPL1-AS1, DNASE1, RTEL1-TNFRSF6B, TAGAP-AS1, HOTAIRM1, HSD11B1L, RNU7-173P, PPM1H, AACSP1, PSCA, ENSG00000242771,
AC026336.2, AC008403.3, C1orf74, EIF4E3, HYPK, HAUS6, CCNH, TMED3, KPNB1, PLCB4, MAPK8, COG4, SLC13A3, ENSG00000258754, RAI1, MXI1, PSMC5, JUNB, DNAJC27-AS1, IDI2-AS1, AHI1, MEMO1P4, EZH1, AC005225.2, DAB2,
THSD4, LAMB4, HEMK1, ZBED8L, RNF141, SLC1A6, AC090527.3, RPS8, ENSG00000215452, TPH2, EEFSEC, ZCWPW2, ARID2, LOC105274304, PSMD2, ENSG00000273004, DBF4B, ENSG00000158747, GET3, SMARCAD1, RPS17, FOS, WWP2, SNX19, B4GALT4,
MYO5B, ICA1L, HELZ, NDUFB1, DENND4B, RPS2P33, CUTALP, KLK11, MADD, SP4, KLF6, CSDE1, MTERF2, GARIN5A, BAX, ENSG00000248101, KIAA1217, GPCPD1, MRPS10, NELFE, PADI1, FLVCR2-AS1, AC090360.1, NOP10, ETV6,
LAMC2, LINC00664, SKIC8, DLX2-DT, ESD, SMG7-AS1, SRP68, NFKBIB, MIPOL1, ELF1, CCDC92B, TRMT10B, AL049840.4, MERTK, ATL2, LOC100505942, AC114498.1, CHMP4B, NSUN2, ENSG00000245904, BRD2, P2RX4, NDUFV1, ZNF331, GCLM,
RNF38, PSMB9, ENSG00000249776, NCEH1, RB1CC1, ADGRL1-AS1, CST1, FAF2, QKI, GNA15-DT, NAGPA, BARHL1, ARHGAP8, ENSG00000271192, ENSG00000261029, ERLIN1, SLFN11, BTK, ZMYND12, ENSG00000264538, MLKL, RYR3, METTL1, CHD1L, AC026391.1,
FBXO17, CHST11, SUPT20H, GNL2, MALL, DDX50, NOP9, TBL2, WDFY1, STAM2, SGSH, ANKRD24, TDRD7, TFIP11-DT, AC027801.1, OAS3, ENSG00000234629, ENSG00000237945, EIF4B, ENSG00000255104, TEP1, AP001007.2, TCTN2, UMPS, ENSG00000234402,
C3orf85, EPC1-AS1, HACD2, ENSG00000275029, CD40, GNB4, TMEM150A, RTN3, ENSG00000226666, C6orf136, SLC2A9, SPATA4, BBIP1, INPPL1, COG5, MBD4, TOB2, PTRHD1, LZTR1, NFYB, HEXA, SUPT6H, HIRIP3, FGF12-AS1, BCAS2,
AP001107.5, LOC105372295, SRRD, TMEM107, GGCT, ENSG00000278822, SDC4, PGR, LEF1-AS1, SPIRE1, ADCK2, SLC25A48, ENSG00000228791, NPC1, SCML1, VAMP8, DCK, ENSG00000244300, CEP295, COL6A4P1, ATF4, ENSG00000260430, CINP, ENSG00000204709, MYCL,
CEP350, FBXO10, SNRNP48, ENSG00000253125, SPACA5, CELSR3, MCL1, TGIF2, PRPF3, TMEM18-DT, AF129075.2, H2BC6, AC006017.1, NANS, DCLRE1B, ENSG00000151067, SCML4, TASP1, NDUFV1-DT, KHDRBS3, ENSG00000254114, TTC12, CALR, PUS7, ENSG00000279306,
ENSG00000224441, LOC100419928, ENSG00000217805, ZMAT3, MYO1B, DNAAF10, KCNC2, ERG28, RITA1, MS4A2, PDE4C, SNTB2, URI1, ITGA4, ENSG00000280129, AC024267.6, PDLIM2, C1QTNF6, CADM1, LINC01730, TLN2, GCNT2, SYN3, ZNF664, ZER1,
MBTD1, CAMKMT, FES, SOAT2, BRD10, MED28-DT, ME1, CLDN16, PHOX2A, L1CAM, RCN2, RBBP8NL, ENSG00000270673, PRSS16, ORAI2, SAV1, UQCRQ, NFKBIA, ENSG00000273062, MEAF6, AC136475.3, PXN-AS1, ESCO1, LOC124900560, AC015795.1,
TBL1X, TBL1XR1, RNU2-64P, ENSG00000235084, B3GALT9, ENSG00000204429, CD2BP2, TAGLN, AC015813.1, LINC01736, AC015849.2, HNRNPC, IPO7, NDEL1, AL137796.1, PIK3C3, ENSG00000251015, DYNC2H1, PSMG3-AS1, TRAPPC10, SPATA7, TMPO-AS1, ZNF24, PNPO, RNF169,
GLIPR1L1, CYP2E1, DTX3L, TMX3, ZNF436-AS1, SLC33A1, NSMAF, DNAAF1, XPC, TARBP1, DCLK3, TIMM13, KHDC4, CHST10, LPIN3, AGBL1, RORA-AS1, MIR4421, GRINA, KCTD19, NAP1L1, COX14, ZCRB1, SERP1, EPHA6,
LOC100421658, GTF2I, SLC35E2B, FAM3C, SLC35E4, SLC7A1, RAPH1, DAZL, AFG3L1P, LINC01504, AC013565.3, MIR7845, GET1, ENSG00000228265, CAMK4, ENSG00000267676, ATN1, SBDS, ENSG00000254456, KLF7, VWA8, ENSG00000279865, LIMK2, SHPRH, LINC00426,
AZIN2, ZNF280D, PRELID3A, RAB35, AC099524.1, NTAN1, FIG4, PLEKHH2, MROH8, IRF2BP2, AC015912.3, PPP2CA, GTF3C2, CEBPB, H2AZ2, GGCX, SERHL2, CYTH2, ISCU, SPTSSB, NGEF, SH3RF2, TBX4, PRKAA2, AC005324.5,
ENSG00000272853, ENSG00000262633, ENSG00000225442, NEK10, ENSG00000251778, QRSL1, FGF13, SCN5A, AP1S1, PRDM11, DSE, AL137802.1, SF3A2, MYBPH, CCNJ, MRGPRF-AS1, CTDSP1, LOC101929457, ENSG00000232457, LRR1, BCAS4, PIGT, SUCO, NECTIN2, ENSG00000261886,
GNAQ, KIF4B, MRPL47, SLC6A9, CPB2, TBCCD1, NDUFB2-AS1, MOSPD3, ANO10, LINC00272, MOCOS, TEX19, RPL21P137, INSC, MECP2, ENSG00000254145, HID1, TGOLN2, INTS6-AS1, LYRM7, SH2B1, TRIP12, ENSG00000271370, DRC10, ANKRD44,
OR7E159P, MED20, ENSG00000226419, BAZ1B, PTPRU, MLPH, HSD17B10, GOLGA1, ENSG00000244286, MAPK9, SLC6A13, LATS2, WDR62, MARVELD2, TCF25, ALDH3B2, AOX1, KIFC2, SIKE1, RPP21, ENSG00000233838, LDAF1, BCAT2, ENSG00000258101, ENSG00000257199,
FSIP2, TEX9, ENSG00000264193, AC012313.9, VKORC1, RBM18, MIR4749, TBC1D17, SAR1A, WDR74, RBBP4, ENSG00000262495, SSBL5P, ENSG00000281311, ENSG00000279066, FZD2, ENSG00000271361, MAGIX, PAPOLA, CCDC13, RPL34, ZFYVE9, BICDL1, SART1, OGFOD2,
LINC02884, CYB561, FAXC, ASAP2, CHRNB1, LMNA, MIR635, ARG1, NCBP1, KCTD13, ENSG00000278041, MIR3913-2, SPATA17, RAB39A, NELFB, ENSG00000259475, EFHC1, ATP6V0B, RNVU1-32, GNA12, ENSG00000257818, PPP1R15A, EIF4G3, CCDC192, SRCAP,
KLHDC2, CNTROB, RSBN1L, DCP1A, HNMT, GRIA2, ZNF747-DT, P4HA1, CFAP96, CCDC3, ZNF704, SAG, TUBG1, DAP3, TRAPPC9, MIR4497, AL158847.1, PITPNM1, RFC3, LTC4S, PRMT6, AL132855.1, AP005901.2, ENSG00000282968, STAG3L3,
DUSP6, FETUB, PDHX, SLC25A27, AC024603.1, ANKRD39, AL353771.1, ZNF444, DIAPH1, DPH7, TTC23, SKIC2, AL109837.2, CFAP65, CDC5L, JMJD4, MRPL34, RBMX2, AC092944.1, SP1, DBIL5P, SPATS2L, ENSG00000283084, RRM2P2, KRI1,
ENSG00000204894, DNMT3L, PPP2R5B, HGD, TUBB8P1, PIGL, FAM193B, RBIS, ZNF561, MIR3199-1, CDC42BPB, CAMK1, RBM26, HMGB1, FGF10, CD83, VPS45, ENSG00000223745, FBXO47, HSF2BP, BRK1, TMEM39B, KLK15, OIP5, ENSG00000225398,
LRRK2, ADD3-AS1, PDGFD, SNRPD1, LOC107985532, LY6G5C, CDKAL1, AC004908.2, AMIGO2, CLCN1, AGK, ENSG00000227702, PSMD7, WNK1, STRADA, FLCN, IL6, CHURC1, KLHDC8B, RN7SL76P, PISD, FRG1, STX18, AP006621.1, ANKRD37,
RPL10P13, RSPH3, KCNIP2, ABCE1, SIK2, ATF3, ENSG00000263212, ENSG00000255439, LINC00536, C1orf50, RPL35AP, LRIG2-DT, AC009961.1, AP000345.2, ENSG00000241990, PRR14L, BAIAP2-DT, MICOS10-DT, G6PC3, ZCCHC8, LY6S-AS1, DICER1, HLA-A, DDX39A, ENSG00000218676,
TYW2, SMURF1, LIMS1, IVD, TENT5A, TEX55, STAT2, RANBP6, ENSG00000231516, AC211476.2, XBP1, SORD2P, PIP5K1B, CROCCP3, ITGA3, ADI1, TFIP11, MTHFD2, CASS4, LINC00327, CCT2, AL359458.1, TARS1, PDPR2P, SNHG25,
PSAP, FABP2, ENSG00000245281, DELEC1, PPIB, LINC01778, MHENCR, IST1, INTS1, L2HGDH, PAIP2, SMIM19, NBN, ADA2, ENSG00000272162, SCYL2, RGP1, ENSG00000246560, EPG5, LTO1, HARS1, MEFV, PLAC8, TAF1D, ANKRD33B,
NAALADL2, ENSG00000227077, AL353801.3, SLC30A3, TMPRSS12, LOC124903956, ENSG00000253618, POLH, TWSG1-DT, CHMP1B2P, ZNF219, TENM4, CYC1, APPL1, AC023034.1, ENSG00000260608, ENSG00000230140, STYK1, TBL3, ZNF343, AC002310.4, MIR889, ENSG00000283352, ANKRD27, FUCA2,
ATAD2, ZMYM3, RADIL, AC073133.2, ENSG00000274664, ENSG00000237662, ENSG00000154874, THOC7, SMIM20, FGD5-AS1, RNF167, ENSG00000273155, AC009542.1, ACSF2, AL445471.2, ZNF155, WDR45, CIMIP2C, AC126175.2, CENPK, CLDND1-AS1, ZNF30, CLGN, ENSG00000258689, UHRF1,
KIF22, DTD2, NELL1, VPS13B, RPS6KA5, DUSP14, RPLP1, BUB1B, SHC4, SLC9A7P1, NUP85, LGMN, ENSG00000258128, IKZF4, ENSG00000200488, TAF5, KIFAP3, MTMR11, SIMC1, AL731555.1, BLVRA, LOC105371789, ENSG00000235748, Z99943.1, MCMDC2,
GLRX, TBC1D16, ENSG00000270513, FCMR, ENSG00000237990, LGR6, SLC61A1, HAS2-AS1, ENSG00000259707, ZNHIT6, NUDT19P5, ARID5B, CLTC, GCC1, TTC41P, SLC60A2, ENSG00000224987, MYNN, CSTF3-DT, LYAR, PIK3CA, SNX10-AS1, SEPTIN12, CHN1, POLR2F,
KRT18P56, ZBTB45, RN7SL575P, XRCC4, RNU1-38P, ENSG00000248955, SORT1, HOXB2, CNTD1, ZFP91, FPGT, ENSG00000235297, STIL, AASS, KCNK2, KLRD1, PLEKHG6, USP32, CFAP210, GLI3, DCTPP1, ITPK1, DYRK3, SLC35H1, MICAL1,
RPL21P67, ENSG00000264630, STMN1, SHBG, TSR2, NASP, EEF1B2P2, PPM1G, UPP2, ZNF687-AS1, AP5Z1, C4orf33, HNRNPM, NUDT5, ENSG00000250762, AC108002.1, ACOX1, PPP1R18, RABGAP1L, IRAG1-AS1, ENSG00000232097, PIM3, TEKTIP1, Z93930.2, ENSG00000271219,
CEACAM7, ENSG00000258507, CDK10, AF213884.3, HLA-DPB1, REEP6, SEPTIN11, TTPAL, PLIN3, YWHAZ, AC114271.1, RBM33-DT, VPS16, THUMPD1, ELOVL3, AC125494.1, GUSBP2, CENPL, PGGT1B, VPS33B-DT, FRG1-DT, ENSG00000272172, FUNDC1, ESPL1, ZSCAN26,
CZIB-DT, C20orf144, SAFB2, LGI1, Z97653.1, PDIK1L, PIH1D1, ENSG00000267472, MRPL38, ZBTB12, ENSG00000263748, HNRNPK, ENSG00000224963, CTDSPL2, CDK4, ZNF19, CAV1, SNORA73, ENSG00000224157, ADCY3, GTF3C5, ENSG00000214369, ALDH4A1, FSIP1, PDXK,
TUBA3FP, ABHD14A-ACY1, ADRA2B, AGRN, HSPB2-C11orf52, NCBP2AS2, ANKFY1, ARMC8, ACP7, ARHGEF7, B3GALT5, CTNND2, ENSG00000279491, ENSG00000248375, HDAC4, MED14, PAN2, RNU7-129P, ENSG00000255139, ENSG00000253111, CCZ1P1, MYL12A, ENO1, C1QTNF1, AL138916.2,
FBXW7, ENSG00000230146, MRPL22, ENSG00000233347, KCTD6, ENSG00000255163, TCF19, TBP, SCNN1B, DDX41, PKN2, TOLLIP, C11orf58, GPR162, MKRN4P, MAFG, MXD3, TAB3, HSPA4L, AC084018.2, SNORA78, ENSG00000229666, BAZ2A, HLA-J, RIMOC1,
ENSG00000256151, RTN4IP1, CASC8, GTF3C3, PNO1, MS4A6A, ENSG00000239455, BCDIN3D-AS1, TAOK1, CDH24, AC005746.2, AC009560.1, ANKRD46, AC002091.1, EOLA2, ENSG00000253445, CXADR, RASA1, AL162595.2, TRAV5, BLOC1S1, ENSG00000237620, MMACHC, CYP1B1-AS1, SVOP,
AL132711.1, RDXP1, C18orf32, AXL, MLST8, TPTE2-AS1, TXNDC12, CCT5, CSE1L-DT, PRPF8, ERCC6, TTC27, ENSG00000248278, IQUB, DNAL4, GNL3, NRBP2, FGFR4, STEAP2-AS1, ELMO2, PRPF40A, CHEK1, MT1A, MTHFD2L, DUT,
AC074032.1, EPSTI1, SNX25, ZG16, ENSG00000258253, AC021736.1, DOCK10, CDK5RAP2, MTUS1, MINDY2, PSMD12, PLEKHA7, FAM76A, KCP, RPS5, AC092070.1, HYI-AS1, ENSG00000228293, FGFBP3-AS1, OGDH, ENSG00000237517, TXNRD1, AHRR, RAPGEFL1, PTBP3,
CHCHD4, ENSG00000278999, AIFM2, TFRC, ENSG00000254762, LOC101927557, ENSG00000250061, MEGF6, RNU1-2, ARL2BP, FOXO3, RYK, NAGK, STK3, ZSCAN2, AGPAT5, PTGR2, DPCD, DRAP1, SELENOH, SCP2, SLC39A12, AKIRIN1, SNHG12, ENSG00000254692,
VPS33B, FBXO8, ARL3, E2F5, ZACN, BRD3, YIPF2, SUN3, PARG, LINC01132, RPL32, DAGLA, GMCL2, COTL1, RPAP1, MCM6, NFATC4, NCAN, ENSG00000232298, CSNK1A1, ERP44, URM1, SNRPB, ANKRD1, AL583722.2,
PRPF40B, IRF2BP1, KNSTRN, AL023806.1, SNX24, SAXO6, COPS9, TAF1B, AFG2A, ENSG00000239443, WDFY2, Z93241.1, EDC3, ENSG00000233723, PSMA7, HDHD5-AS1, LINC01867, ANTKMT, C18orf54, PPIA, C3orf62, LOC347097, HSD17B11, AC018359.1, SLC7A8,
WDR83OS, INPP5K, ATP11C, MEIS2, SLC43A1, YRDCP2, ENTPD3-AS1, LRP6, DYNLL1, ATP2B1, MYEOV, ENSG00000225900, ENSG00000279329, SDK2, USP28, ARMC10, CCDC81, SCRIB, KIAA0825, AC123595.2, CDK5, ZZZ3, TMTC2, WIPF2, KDELR2,
RPL13P6, CSRNP2, CTSH, ENSG00000229582, ALG8, SHF, ARHGAP26, ERLIN2, SPIN1, ENSG00000279742, CYP2R1, LCN6, MIR6731, UCHL1-DT, C11orf71, AL359378.1, ABCC5, HNRNPUL2-BSCL2, MIR25, WDR35, ANXA2R, MIR6891, PRCC, WRNIP1, SLC35C1,
GPR155, ENSG00000279204, NQO2, ANTXR2, YTHDF1, ENSG00000260213, UEVLD, MOB3A, FAU, ANKRD52, GSK3A, RGL2, LCE5A, SNRPF-DT, USP11, BBX, UBL5, SP2, PTOV1-AS1, ZNF224, E4F1, ENSG00000186301, AC026316.3, SVIP, CHMP5,
DHDDS, B9D1, KLHDC10, ENSG00000267352, STXBP1, PSMA6, MIR3665, LINC00467, MT-TK, ENSG00000259675, BPNT2, UBFD1, WDR17, VSTM1, MIR4999, PICSAR, HIVEP1, NADSYN1, AAGAB, AC005696.2, CCDC13-AS1, RPL36A-HNRNPH2, PICART1, ETFBKMT, LARP4,
NAA30, HLA-DMA, COX6A2, AC005746.1, CHD1, PARGP1, RGS10, AGO3, ENSG00000255883, SNTG2, SEC31B, TCTN1, SLC41A1, NR1I2, RPL23A, TBX2, ZNF559-ZNF177, TBCEL, KDM6B, AP003680.1, TWF2, PALM3, TGFA, CDS2, TP53I3,
MTURN, KLF11, CAPNS1, AC104564.4, CPOX, PDPK2P, SNRPC, LONP2, ENSG00000177855, BNC2, PHKB, FRMD4B, LINC00566, DPY30, CCDC77, CYB561A3, SPIRE2, UQCRB, YIF1B, ICAM1, ALKBH5, KCNAB2, SPRED2, CENPC, CANT1,
UPF2, DRC7, KCTD10, RXRB, AC124283.3, ENSG00000256128, SKP2, PSMG1, IL23A, LONRF3, SLC38A4-AS1, YIPF3, PROS1, BTG1, COP1, BANF1, ENSG00000272502, CCDC57, TMEM35B, TOMM22, SEPTIN8, LINC01209, ENSG00000256913, ANKRD18B, PRRG2,
MRPL11, MIR3928, CASTOR1, ENSG00000275929, FOXD1, ENSG00000240652, SDE2, ENSG00000243085, ALDH8A1, TMBIM1, LINC-PINT, STAG1, TMEM72-AS1, ENSG00000233225, DPYSL3, JAGN1, LPIN2, SPESP1, TSGA10, RUSC2, OR7G3, U2AF1L4, AC008735.2, ATP1A1-AS1, BCL6B

Factor: HSF1 (heat shock transcription factor 1)
